Transcription factor: ZNF280D (zinc finger protein 280D)
Species: Homo sapiens
Database: ChEA3 tissue library, ovary
Content: genes co-expressed with the factor in samples of this tissue

Co-expressed genes (300):
ODF2L, FSIP2, RPAP2, BLOC1S6, NOPCHAP1, FAM241A, SCAI, CLN5, TOGARAM2, TBC1D8B, CDKL5, ADAMTSL3, PPIP5K2, STK33, FRK, MIPOL1, KPNA5, KANSL1L, CCDC125, ZNF26, WDPCP, KLRD1, MORC4, ZNF506, PEAK1,
ZBTB25, KIAA1328, AGO3, PCDHA4, ASTN2, ATM, HLA-DQA1, ABCC9, MAB21L3, CFAP69, SPG11, PHC3, SENP7, RICTOR, ITGA1, ZSCAN30, CREBRF, TMEM45A, FAM228B, YIPF4, AKAP9, N4BP2L2, HELB, SFT2D2, UNC80,
ZNF382, IFI16, RP11-124L9.2, ASB3, ZNF471, ZNF611, SOD2, ZNF397, CARF, USP33, HNRNPA1P54, VPS13C, SLC35E3, DDHD1, ZNF154, TMEM212, STAG2, PCMTD1, INTU, ATP9B, GPALPP1, EPB41L4A, ZBTB8A, ZNF519, CCDC122,
MYLK3, HOOK3, CACNA1A, ZNF493, RASEF, NEGR1, ADAM32, METTL2B, MROH7, GK5, OPHN1, MPV17L, LRMDA, ZNF483, TCAF2, ZNF7, WTIP, EFHC1, POLR1HASP, CACNA1D, UGGT2, ARMC10, CYB5R4, ZC3H11D, APOL4,
FAM221A, CCT6B, SPINK9, PAPOLG, AL596220.1, REV3L, GABPB2, GOLM2, VPS13B, CFAP70, ELF2, ACTR3BP2, INTS6, CCDC144A, DENND1B, SMAD2, MTND6P25, SAG, MTND5P29, AC010967.1, KIAA2012, NEDD4, IGHVII-30-43, UBN2, GNRHR2,
AC144838.2, ABRAXAS1, ZNF546, NECTIN4-AS1, ZNF273, MTND6P14, ZNF124, XRN1, ZNF587, SNX13, UBR2, REXO1L1P, ZNF460, RNF115, CFLAR, SLC1A6, ATP6V0A2, PGM5P2, ZFP14, PCNX2, MYORG, MGA, REG1CP, SGK3, MTCO1P49,
GTF2IRD2B, AC092933.4, CYSLTR1, AP3B2, PLXDC2, ZNF844, MTND2P20, ZNF846, ZNF426, MTCYBP15, ATR, AC007347.1, NUPR1, RP11-451O13.1, ZNF814, MTND2P33, ALPK1, ZNF708, RP11-59E19.3, CFAP221, HACD4, ZNF518A, KMT2C, TRPM7, MTND6P15,
HERC4, ZNF445, ZNF37A, NAPEPLD, PCSK5, MTND2P22, DAPK2, ZNF254, UBXN2A, PARP15, CTA-369K23.1, DNAJC10, MTND1P24, LDHAL6CP, TMEM106B, AC009060.1, KCNB1, N4BP2L1, USP34, ATXN3, AL691477.1, PPP4R3B, PHF3, VSTM4, RNF125,
LYRM7, AC018717.2, TSLIG3C, ZNF101, TMEM192, SLC4A1APP2, DNTTIP2, MBD5, RP11-1E11.2, RP11-536C10.13, MTND6P10, MTATP6P23, XIAP, RP11-646I6.3, MORC3, LPP, SPEF2, MTCYBP20, PLEKHA3, AC004022.7, LPAL2, TREML1, PDE12, SP100, INO80D,
MTND2P15, SSTR2, C12orf76, DNAH14, CCDC66, NEFMP1, RBM43, ZNF490, RABGAP1L, ZDHHC17, SLC33A1, PATJ, MTND6P20, RP11-189G24.2, OR4C49P, RP11-814E24.1, RFX3, ENPP7P6, POU5F2, MTND2P7, CFAP53P1, CILK1, ZNF605, LSAMP, AC090154.1,
LCE4A, OR12D3, AC093826.1, AC073657.1, EPC1, ZBTB41, TRIM72, NKTR, RP11-1217F2.18, RP11-432M8.15, PHF20L1, MTND2P4, C4orf36, MTND6P9, BMPR1A, MTND5P23, STEAP2, CHP2, B4GALNT2, PNLIPRP1, THADA, RP11-362I1.2, ZC3H6, SULT1B1, KNCN,
DPPA4, ZNF623, SCAF11, CCNT2P1, ZNF800, ZNF106, SBF2, ASH1L, RP11-740C1.2, ATAD2B, AHR, ZNF292, SERTAD4BP, MTND6P2, RP11-68D16.2, PIAS2, OR6R1P, RP11-25D10.2, FGF13, TRMT9B, MPTX1, ZBTB37, ZNF562, RP11-234B24.5, OR5AP1P
